Organism: Xenopus tropicalis
Source: Gene Ontology annotations
Aspect: molecular function
Evidence codes: IBA biological aspect of ancestor; IEA electronic annotation

Genes annotated directly (1):
- b3glct (beta 3-glucosyltransferase): enables, IEA

Genes annotated directly: enables, IEA; IBA (6):
- XB5871033 (provisional ortholog of core 1 synthase, glycoprotein-N-acetylgalactosamine 3-beta-galactosyltransferase 1)
- c1galt1 (core 1 synthase, glycoprotein-N-acetylgalactosamine 3-beta-galactosyltransferase 1)
- LOC100486323 (glycoprotein-N-acetylgalactosamine 3-beta-galactosyltransferase 1)
- LOC100486030 (glycoprotein-N-acetylgalactosamine 3-beta-galactosyltransferase 1)
- LOC100486174 (glycoprotein-N-acetylgalactosamine 3-beta-galactosyltransferase 1)
- LOC100485879 (glycoprotein-N-acetylgalactosamine 3-beta-galactosyltransferase 1)

GO term: N-acetylgalactosaminide beta-1,3-galactosyltransferase activity
Catalysis of the reaction: an N-acetyl-alpha-D-galactosaminyl derivative + UDP-alpha-D-galactose = a beta-D-galactosyl-(1->3)-N-acetyl-alpha-D-galactosaminyl derivative + UDP + H+.
Identifier: GO:0016263
Synonyms: glycoprotein-N-acetylgalactosamine 3-beta-galactosyltransferase activity
Parent terms: is a UDP-galactosyltransferase activity; is a beta-1,3-galactosyltransferase activity; is a catalytic activity, acting on a glycoprotein
